# musculoskeletal system

Organism: Mus musculus
Source: Alliance of Genome Resources curated wild-type expression
Aspect: anatomical structure
Further genes annotated only to more specific terms: 6099

Genes expressed here (3):
- Myod1 (myogenic differentiation 1): (TS17, RNA in situ) PMID:25605943
- Sox11 (SRY (sex determining region Y)-box 11): (TS15, RNA in situ) PMID:9337129
- Timp2 (tissue inhibitor of metalloproteinase 2): (TS22, RNA in situ) PMID:9325265

Identifier: EMAPA:32714
Parent terms: is a organ system
Child terms with annotated genes: skeletal musculature (3535); skeletal system (4510); skeletal ligament (38)
